# SARS-CoV-1 targets host intracellular signalling and regulatory pathways

Organism: Homo sapiens
Source: Harmonizome dataset Reactome Pathways 2024
Set type: pathway
Association: protein-pathway associations from curated pathways
Measurement: association by literature curation

Genes (16):
- CAV1 (caveolin 1)
- EP300 (EP300 lysine acetyltransferase)
- PDPK1 (3-phosphoinositide dependent protein kinase 1)
- PSMC6 (proteasome 26S subunit, ATPase 6)
- SERPINE1 (serpin family E member 1)
- SFN (stratifin)
- SMAD3 (SMAD family member 3)
- SMAD4 (SMAD family member 4)
- SP1 (Sp1 transcription factor)
- UBE2I (ubiquitin conjugating enzyme E2 I)
- YWHAB (tyrosine 3-monooxygenase/tryptophan 5-monooxygenase activation protein beta)
- YWHAE (tyrosine 3-monooxygenase/tryptophan 5-monooxygenase activation protein epsilon)
- YWHAG (tyrosine 3-monooxygenase/tryptophan 5-monooxygenase activation protein gamma)
- YWHAH (tyrosine 3-monooxygenase/tryptophan 5-monooxygenase activation protein eta)
- YWHAQ (tyrosine 3-monooxygenase/tryptophan 5-monooxygenase activation protein theta)
- YWHAZ (tyrosine 3-monooxygenase/tryptophan 5-monooxygenase activation protein zeta)

Link: https://reactome.org/PathwayBrowser/#/R-HSA-9735871
